Gene list: CABAZITAXEL
Species: Homo sapiens
Database: Enrichr library DGIdb Drug Targets 2024
Set type: protein targets of a drug or compound
Resource: https://dgidb.org/

Genes (18):
TUBA4A, TUBB2B, TUBB4A, TUBB4B, TUBA1A, TUBA1C, TUBB1, IGF2, TUBB2A, TUBB8, TUBA1B, TUBA3E, CYP3A4, TUBB3, CYP3A5, TUBA3C, CYP2C8, TUBB6
